Gene list: MP_ABNORMAL_PITUITARY_GLAND_MORPHOLOGY
Species: Mus musculus
Database: MSigDB 2026.2.Mm, Mammalian Phenotype Ontology
Description: any structural anomaly of the compound gland suspended from the base of the hypothalamus, which secretes somatotropins, prolactin, TSH (thyroid-stimulating hormone), gonadotropins, adrenal corticotropin from the anterior lobe; melanocyte stimulating hormone from the intermediate lobe and hormones involved in blood pressure regulation from the posterior lobe
Exact source: MP:0000633

Members (120):
- Npc1 (NPC intracellular cholesterol transporter 1)
- Ptprs (protein tyrosine phosphatase receptor type S)
- Trappc9 (trafficking protein particle complex 9)
- Morc2a (microrchidia 2A)
- Lhx3 (LIM homeobox protein 3)
- Sytl4 (synaptotagmin-like 4)
- Scg5 (secretogranin V)
- Adamts3 (ADAM metallopeptidase with thrombospondin type 1 motif 3)
- Psph (phosphoserine phosphatase)
- Atp11a (ATPase, class VI, type 11A)
- Sox2 (SRY (sex determining region Y)-box 2)
- Hsd17b3 (hydroxysteroid (17-beta) dehydrogenase 3)
- Hesx1 (homeobox gene expressed in ES cells)
- Cdkn1b (cyclin dependent kinase inhibitor 1B)
- Anxa1 (annexin A1)
- Drd2 (dopamine receptor D2)
- Lhx4 (LIM homeobox protein 4)
- Slc6a3 (solute carrier family 6 (neurotransmitter transporter, dopamine), member 3)
- Kifbp (kinesin family binding protein)
- Atcay (ATCAY kinesin light chain interacting caytaxin)
- Smg9 (SMG9 nonsense mediated mRNA decay factor)
- Gal (galanin and GMAP prepropeptide)
- Wwox (WW domain-containing oxidoreductase)
- Nkx2-1 (NK2 homeobox 1)
- Cycs (cytochrome c, somatic)
- Serp1 (stress-associated endoplasmic reticulum protein 1)
- Trh (thyrotropin releasing hormone)
- Mbd5 (methyl-CpG binding domain protein 5)
- Pax8 (paired box 8)
- Nsmf (NMDA receptor synaptonuclear signaling and neuronal migration factor)
- Fgf8 (fibroblast growth factor 8)
- Capza2 (capping actin protein of muscle Z-line subunit alpha 2)
- Coro1c (coronin, actin binding protein 1C)
- Tbx19 (T-box 19)
- Ghrh (growth hormone releasing hormone)
- Men1 (multiple endocrine neoplasia 1)
- Bmp4 (bone morphogenetic protein 4)
- Pitx2 (paired-like homeodomain transcription factor 2)
- Wnt4 (WNT family member 4)
- Ddr2 (discoidin domain receptor family, member 2)
- Ghr (growth hormone receptor)
- Otp (orthopedia homeobox)
- Duox2 (dual oxidase 2)
- Smpd3 (sphingomyelin phosphodiesterase 3, neutral)
- Chd7 (chromodomain helicase DNA binding protein 7)
- Actn4 (actinin alpha 4)
- Sim1 (single-minded family bHLH transcription factor 1)
- Thrb (thyroid hormone receptor beta)
- Gh (growth hormone)
- Dmxl2 (Dmx-like 2)
- Chtop (chromatin target of PRMT1)
- Cga (glycoprotein hormones, alpha subunit)
- Disp1 (dispatched RND transporter family member 1)
- Six6 (sine oculis-related homeobox 6)
- Cdk4 (cyclin dependent kinase 4)
- Tcf7l2 (transcription factor 7 like 2, T cell specific, HMG box)
- Fgf10 (fibroblast growth factor 10)
- Cir1
- Arnt2 (aryl hydrocarbon receptor nuclear translocator 2)
- Bbs5 (Bardet-Biedl syndrome 5)
- Pgap1 (post-GPI attachment to proteins 1)
- Hes1 (hes family bHLH transcription factor 1)
- Nbea (neurobeachin)
- Nr5a1 (nuclear receptor subfamily 5, group A, member 1)
- Otx2 (orthodenticle homeobox 2)
- Cacnb4 (calcium channel, voltage-dependent, beta 4 subunit)
- Atg5 (autophagy related 5)
- Cdkn2c (cyclin dependent kinase inhibitor 2C)
- Cyp11b1 (cytochrome P450, family 11, subfamily b, polypeptide 1)
- Six1 (sine oculis-related homeobox 1)
- Tcof1 (treacle ribosome biogenesis factor 1)
- B9d2 (B9 protein domain 2)
- Mark2 (MAP/microtubule affinity regulating kinase 2)
- Isl1 (ISL1 transcription factor, LIM/homeodomain)
- Vax1 (ventral anterior homeobox 1)
- Phf6 (PHD finger protein 6)
- Sh3pxd2a (SH3 and PX domains 2A)
- Pou1f1 (POU domain, class 1, transcription factor 1)
- Tpst2 (protein-tyrosine sulfotransferase 2)
- Rala (Ras like proto-oncogene A)
- Ghrhr (growth hormone releasing hormone receptor)
- Fuz (fuzzy planar cell polarity protein)
- Pou3f2 (POU domain, class 3, transcription factor 2)
- Cmip (c-Maf inducing protein)
- Wdr11 (WD repeat domain 11)
- Insm1 (insulinoma-associated 1)
- Sox3 (SRY (sex determining region Y)-box 3)
- Pitx1 (paired-like homeodomain transcription factor 1)
- Npat (nuclear protein in the AT region)
- Traf6 (TNF receptor-associated factor 6)
- Prop1 (paired like homeodomain factor 1)
- Nog (noggin)
- Hmx3 (H6 homeobox 3)
- Fshr (follicle stimulating hormone receptor)
- Lats1 (large tumor suppressor)
- Fgfr2 (fibroblast growth factor receptor 2)
- Lep (leptin)
- Dhx35 (DEAH-box helicase 35)
- Esr1 (estrogen receptor 1 (alpha))
- Igsf1 (immunoglobulin superfamily, member 1)
- Zfp521 (zinc finger protein 521)
- Hhex (hematopoietically expressed homeobox)
- Foxc1 (forkhead box C1)
- Gsx1 (GS homeobox 1)
- Brd2 (bromodomain containing 2)
- Tshr (thyroid stimulating hormone receptor)
- Rpgrip1l (Rpgrip1-like)
- Ndst1 (N-deacetylase/N-sulfotransferase (heparan glucosaminyl) 1)
- Dmd (dystrophin, muscular dystrophy)
- Irs2 (insulin receptor substrate 2)
- B4galt1 (UDP-Gal:betaGlcNAc beta 1,4- galactosyltransferase, polypeptide 1)
- Kl (klotho)
- Slc25a20 (solute carrier family 25 (mitochondrial carnitine/acylcarnitine translocase), member 20)
- Cacna2d2 (calcium channel, voltage-dependent, alpha 2/delta subunit 2)
- Tpx2 (TPX2, microtubule-associated)
- Egr1 (early growth response 1)
- H13 (histocompatibility 13)
- Slc20a2 (solute carrier family 20, member 2)
- Prl (prolactin)
- Tle5 (TLE family member 5, transcriptional modulator)
